TG(20:3(5Z,8Z,11Z)/18:2(9Z,12Z)/18:4(6Z,9Z,12Z,15Z))
Homo sapiens, Harmonizome dataset HMDB Metabolites of Enzymes

Link: http://www.hmdb.ca/metabolites/HMDB51151
Set type: metabolite
Association: protein-metabolite associations by manual literature curation
Measurement: association by literature curation

Genes (34):
LPL APOA1 CES1 MOGAT1 LIPG CETP APOA4 APOC3 PNLIPRP1 CPT1B MOGAT3 MGLL LIPC LIPF SLC27A1 DGAT2 CPT1A MOGAT2 APOB LIPE PNPLA3 APOA5 CD36 APOE CPT2
LIPA PNPLA4 CEL DGAT1 PNLIP PNLIPRP2 P4HB MTTP PLB1
